# BEVACIZUMAB

Organism: Homo sapiens
Source: Harmonizome dataset DGIdb Drug Targets 2026
Set type: drug
Association: protein-drug associations by data aggregation and curation
Measurement: association by data aggregation

Genes (45):
KCNAB1, ANXA11, HOXC10, FOXF1, CCT3, THBS2, FH, SHMT1, GGH, VEGFB, MGAT4A, EMSY, CSPG4, NF2, VEGFC, VEGFA, RALBP1, IL7, GC, VHL, NF1, EDN1, SLC19A1, F2R, EML4,
PRKCA, CXCR2, MMP9, MMP2, HSP90AB1, CXCL8, CXCR4, BRAF, HLA-DRB1, HRAS, ALK, PDGFRB, KRAS, KIT, PTEN, PIK3CA, KDR, EGFR, TP53, IDH1

Link: https://dgidb.org/results?searchType=drug&searchTerms=BEVACIZUMAB
